cellular protein modification process (GO:0006464)
Drosophila melanogaster, FlyEnrichr library GO Biological Process 2018

Set type: genes annotated to a Gene Ontology biological process

Genes (140):
Abl, Ack, Ack-like, Adck1, Akt, Alg1, Ask1, Ate1, Atg1, Atg10, Atg16, Atg18a, Atg18b, Atg7, aurB, babo, Bre1, bt, Btk, CanA1, CanB2, Cdc14, cdi, Cdk12, CG10417,
CG11975, CG1227, CG14297, CG15035, CG17598, CG17698, CG18662, CG2577, CG2680, CG30036, CG30037, CG31373, CG31643, CG3631, CG3632, CG3792, CG42327, CG4629, CG4733, CG4839, CG4945, CG6800, CG7094, CkIIbeta, Cks30A,
Dd, Doa, Drak, ds, Dsor1, Egfr, ENGase, Eph, fig, fj, flw, Fntb, for, ft, fu, GalT1, GC, grp, Haspin, hpo, hppy, htl, hzg, IA-2, IKKbeta,
IKKepsilon, inaC, JIL-1, ksr, LManI, LManII, LManIV, LManV, lwr, Mical, Mkp3, Mtmr6, Myt1, Nak, niki, p38a, p38b, p38c, Pak, par-1, Pask, Pdp, PEK, Pgam5, Pgam5-2,
Pi3K59F, Pkc53E, Pkc98E, Pp1-13C, Pp2A-29B, Pp2C1, PPP4R2r, PpY-55A, PRL-1, Ptp10D, Ptp52F, Ptpmeg, PTPMT1, Ret, RIOK1, RpL40, sax, sev, sff, sgg, Slik, Src42A, Src64B, Srpk79D, Strn-Mlck,
Tak1, Tie, tkv, Tlk, mTor, ttm2, ttm3, UbcE2M, Ubi-p5E, Vps15, wit, wnd, Wnk, wrd, wts
